Organism: Homo sapiens
Source: Harmonizome dataset Reactome Pathways
Set type: pathway
Association: protein-pathway associations from curated pathways
Measurement: association by literature curation

Genes (21):
- ARF4 (ARF GTPase 4)
- ASAP1 (ArfGAP with SH3 domain, ankyrin repeat and PH domain 1)
- CNGA2 (cyclic nucleotide gated channel subunit alpha 2)
- CNGA4 (cyclic nucleotide gated channel subunit alpha 4)
- CNGB1 (cyclic nucleotide gated channel subunit beta 1)
- EXOC1 (exocyst complex component 1)
- EXOC2 (exocyst complex component 2)
- EXOC3 (exocyst complex component 3)
- EXOC4 (exocyst complex component 4)
- EXOC5 (exocyst complex component 5)
- EXOC6 (exocyst complex component 6)
- EXOC7 (exocyst complex component 7)
- EXOC8 (exocyst complex component 8)
- GBF1 (golgi brefeldin A resistant guanine nucleotide exchange factor 1)
- PKD1 (polycystin 1, transient receptor potential channel interacting)
- PKD2 (polycystin 2, transient receptor potential cation channel)
- RAB11A (RAB11A, member RAS oncogene family)
- RAB11FIP3 (RAB11 family interacting protein 3)
- RAB3IP (RAB3A interacting protein)
- RAB8A (RAB8A, member RAS oncogene family)
- RHO (rhodopsin)

Gene list: VxPx cargo-targeting to cilium
Link: http://www.reactome.org/PathwayBrowser/#/R-HSA-5620916
